REACTOME_METHYLATION
Homo sapiens, MSigDB 2026.2.Hs, Reactome pathways

Methylation

Exact source: R-HSA-156581

Members (14):
- AHCY (adenosylhomocysteinase)
- AS3MT (arsenite methyltransferase)
- COMT (catechol-O-methyltransferase)
- CYP1A2 (cytochrome P450 family 1 subfamily A member 2)
- GSTO1 (glutathione S-transferase omega 1)
- HEMK2 (HemK methyltransferase 2, ETF1 glutamine and histone H4 lysine)
- MAT1A (methionine adenosyltransferase 1A)
- MAT2A (methionine adenosyltransferase 2A)
- MAT2B (methionine adenosyltransferase 2 non-catalytic beta subunit)
- MTR (5-methyltetrahydrofolate-homocysteine methyltransferase)
- MTRR (5-methyltetrahydrofolate-homocysteine methyltransferase reductase)
- NNMT (nicotinamide N-methyltransferase)
- TPMT (thiopurine S-methyltransferase)
- TRMT112 (tRNA methyltransferase activator subunit 11-2)
